peptidyl-tRNA hydrolase activity
Macaca mulatta, Gene Ontology annotations

Catalysis of the reaction: an N-acyl-L-alpha-aminoacyl-tRNA + H2O = an N-acyl-L-amino acid + a tRNA + H+.

Identifier: GO:0004045
Synonyms: aminoacyl-tRNA hydrolase reaction
Parent terms: is a carboxylic ester hydrolase activity; is a catalytic activity, acting on a tRNA
Aspect: molecular function
Evidence codes: IBA biological aspect of ancestor; IEA electronic annotation

Genes annotated directly (4):
- LOC706710 (large ribosomal subunit protein mL62): enables, IBA; IEA
- PTRH1 (peptidyl-tRNA hydrolase 1 homolog): enables, IEA; IBA
- PTRH2 (peptidyl-tRNA hydrolase 2): enables, IEA; IBA
- PTRHD1 (peptidyl-tRNA hydrolase domain containing 1): enables, IEA
